myofibroblast contraction
Canis lupus familiaris, Gene Ontology annotations

The actin filament-based process in which cytoplasmic actin filaments slide past one another resulting in contraction of a myofibroblast.

Identifier: GO:1990764
Synonyms: MF contraction; MFB contraction
Parent terms: is a actin-mediated cell contraction
Aspect: biological process
Evidence codes: IEA electronic annotation

Genes annotated directly (2):
- EPDR1 (ependymin related 1): involved in, IEA
- QKI (QKI, KH domain containing RNA binding): involved in, IEA
